negative regulation of locomotion
Mus musculus, Gene Ontology annotations

Any process that stops, prevents, or reduces the frequency, rate or extent of locomotion of a cell or organism.

Identifier: GO:0040013
Synonyms: down regulation of locomotion; down-regulation of locomotion; downregulation of locomotion
Parent terms: is a regulation of locomotion; is a negative regulation of biological process
Regulates: negatively regulates locomotion
Child terms with annotated genes: negative regulation of chemotaxis (46); negative regulation of locomotion involved in locomotory behavior (4); negative regulation of cell motility (348)
Aspect: biological process
Further genes annotated only to more specific terms: 365
Evidence codes: IEA electronic annotation; IMP mutant phenotype; ISO sequence orthology

Genes annotated directly (2):
- Cartpt (CART prepropeptide): involved in, ISO; IEA
- Ghrl (ghrelin): acts upstream of or within, IMP PMID:16322795
